PMC5618627 F3
Homo sapiens, Enrichr library PFOCR Pathways 2023

Study: PMC5618627
Set type: genes read from a pathway figure of a published paper
Resource: https://pfocr.wikipathways.org/

Genes (9):
APC, DKK1, DNAJB6, GSK3B, LRP5, LRP6, MSX1, WNT1, WNT3A
